TG(14:0/20:2n6/18:0)
Homo sapiens, Harmonizome dataset HMDB Metabolites of Enzymes

Link: http://www.hmdb.ca/metabolites/HMDB42574
Set type: metabolite
Association: protein-metabolite associations by manual literature curation
Measurement: association by literature curation

Genes (34):
- APOA1 (apolipoprotein A1)
- APOA4 (apolipoprotein A4)
- APOA5 (apolipoprotein A5)
- APOB (apolipoprotein B)
- APOC3 (apolipoprotein C3)
- APOE (apolipoprotein E)
- CD36 (CD36 molecule (CD36 blood group))
- CEL (carboxyl ester lipase)
- CES1 (carboxylesterase 1)
- CETP (cholesteryl ester transfer protein)
- CPT1A (carnitine palmitoyltransferase 1A)
- CPT1B (carnitine palmitoyltransferase 1B)
- CPT2 (carnitine palmitoyltransferase 2)
- DGAT1 (diacylglycerol O-acyltransferase 1)
- DGAT2 (diacylglycerol O-acyltransferase 2)
- LIPA (lipase A, lysosomal acid type)
- LIPC (lipase C, hepatic type)
- LIPE (lipase E, hormone sensitive type)
- LIPF (lipase F, gastric type)
- LIPG (lipase G, endothelial type)
- LPL (lipoprotein lipase)
- MGLL (monoglyceride lipase)
- MOGAT1 (monoacylglycerol O-acyltransferase 1)
- MOGAT2 (monoacylglycerol O-acyltransferase 2)
- MOGAT3 (monoacylglycerol O-acyltransferase 3)
- MTTP (microsomal triglyceride transfer protein)
- P4HB (prolyl 4-hydroxylase subunit beta)
- PLB1 (phospholipase B1)
- PNLIP (pancreatic lipase)
- PNLIPRP1 (pancreatic lipase related protein 1)
- PNLIPRP2 (pancreatic lipase related protein 2 (gene/pseudogene))
- PNPLA3 (patatin like domain 3, 1-acylglycerol-3-phosphate O-acyltransferase)
- PNPLA4 (patatin like domain 4, phospholipase and triacylglycerol lipase)
- SLC27A1 (solute carrier family 27 member 1)
